GO term: homologous chromosome orientation in meiotic metaphase I
Species: Candidozyma auris
Database: Gene Ontology annotations
Description: The cell cycle process in which the sister centromeres and kinetochores of one chromosome are fused and orientated so the chromosomes attach to microtubules that emanate from the same spindle pole. This process ensures that homologous l chromosomes are segregated at anaphase of meiosis I.
Identifier: GO:0031619
Parent terms: is a chromosome localization; part of meiotic metaphase I homologous chromosome alignment
Aspect: biological process
Evidence codes: IEA electronic annotation

Genes annotated directly (1):
- B9J08_000499: acts upstream of or within, IEA
